Organism: Homo sapiens
Source: Harmonizome dataset GO Biological Process Annotations 2015
Set type: biological process

Genes (7):
CLDN19, CTNNA1, FBF1, PKN2, RHOA, RHOC, VCL

Gene set: apical junction assembly
The formation of an apical junction, a functional unit located near the cell apex at the points of contact between epithelial cells composed of the tight junction, the zonula adherens junction and the desmosomes, by the aggregation, arrangement and bonding together of its constituents. (Gene Ontology, GO_0043297)
Link: http://amigo.geneontology.org/amigo/term/GO:0043297
